SERPINB9P1 (Homo sapiens): relations recorded in curated interaction databases

SERPINB9P1 interacts with HNRNPH1 (BioGRID) [PMID 26760575].